# polypeptide n-acetylgalactosaminyltransferase activity

Organism: Homo sapiens
Source: Harmonizome dataset GO Molecular Function Annotations 2015
Set type: molecular function

Catalysis of the reaction: UDP-N-acetyl-D-galactosamine + polypeptide = UDP + N-acetyl-D-galactosaminyl-polypeptide. This reaction is the modification of serine or threonine residues in polypeptide chains by the transfer of a N-acetylgalactose from UDP-N-acetylgalactose to the hydroxyl group of the amino acid; it is the first step in O-glycan biosynthesis. (Gene Ontology, GO_0004653)

Genes (19):
- C1GALT1C1 (C1GALT1 specific chaperone 1)
- GALNT1 (polypeptide N-acetylgalactosaminyltransferase 1)
- GALNT10 (polypeptide N-acetylgalactosaminyltransferase 10)
- GALNT11 (polypeptide N-acetylgalactosaminyltransferase 11)
- GALNT12 (polypeptide N-acetylgalactosaminyltransferase 12)
- GALNT13 (polypeptide N-acetylgalactosaminyltransferase 13)
- GALNT14 (polypeptide N-acetylgalactosaminyltransferase 14)
- GALNT15 (polypeptide N-acetylgalactosaminyltransferase 15)
- GALNT16 (polypeptide N-acetylgalactosaminyltransferase 16)
- GALNT17 (polypeptide N-acetylgalactosaminyltransferase 17)
- GALNT18 (polypeptide N-acetylgalactosaminyltransferase 18)
- GALNT2 (polypeptide N-acetylgalactosaminyltransferase 2)
- GALNT3 (polypeptide N-acetylgalactosaminyltransferase 3)
- GALNT5 (polypeptide N-acetylgalactosaminyltransferase 5)
- GALNT6 (polypeptide N-acetylgalactosaminyltransferase 6)
- GALNT7 (polypeptide N-acetylgalactosaminyltransferase 7)
- GALNT8 (polypeptide N-acetylgalactosaminyltransferase 8)
- GALNT9 (polypeptide N-acetylgalactosaminyltransferase 9)
- GALNTL6 (polypeptide N-acetylgalactosaminyltransferase like 6)

Link: http://amigo.geneontology.org/amigo/term/GO:0004653
